Organism: Homo sapiens
Source: Enrichr library Rare Diseases GeneRIF ARCHS4 Predictions
Set type: genes associated with a disease
Resource: https://www.ncbi.nlm.nih.gov/gene/about-generif

Genes (200):
ABL1, ACACA, ACVR1B, ADCY6, ADD1, ADGRL1, AFF4, AGRN, AMOTL1, ANKRD52, AP3D1, APP, ARHGAP35, ARHGEF11, ARHGEF17, ARID1A, ATN1, ATP2A2, ATXN2L, ATXN7L3, BAG6, BCAM, BCAR1, BCL9L, BLTP2,
CACNA1H, CARM1, CCDC85C, CDC42BPB, CDC42BPG, CELSR2, CEP170B, CHD3, CHD4, CIC, CLUH, CNOT12, CREBBP, CSNK1E, CTNND1, DAB2IP, DAG1, DCHS1, DDR1, DDX17, DLG5, DVL1, DVL3, DYNC1H1, DYNLL2,
EEF1A2, EEF2, EIF4G1, EP300, EP400, EPHB4, ERF, FAM168A, FAM168B, FASN, FBXL19, FOXP4, GBF1, GCN1, GNB1, GPR107, GSK3B, GTF2I, GTF3C1, HCFC1, HDLBP, HECTD4, HERC2, HNRNPL, HNRNPUL1,
HNRNPUL2-BSCL2, HR, HTT, HUWE1, IGSF3, INPPL1, INTS1, INTS3, IRS1, JAG2, KDM3B, KDM4B, KDM5C, KIF13A, KIF1B, KIF1C, KMT2B, LAMA5, LLGL1, LSM14B, LZTS2, MACF1, MAP4, MAPKBP1, MARK2,
MAST2, MCM3AP, MED13, MED13L, MEGF8, MINK1, MPRIP, MTA1, MTCL2, MYO18A, NACC1, NCOR2, NDST1, NECTIN1, NEO1, NEURL4, NFE2L1, NFIX, NHSL3, NOP9, NSD1, NUMA1, OBSCN, OGDH, PACSIN3,
PCNX3, PHF2, PHRF1, PIEZO1, PKD1, PKD1P1, PKP3, PLCG1, PLXNA1, PLXNB1, PLXNB2, POLR2A, PRKACA, PRPF8, PRR12, PRRC2A, PRRC2B, PTPRF, PTPRS, RAB5B, RAD23B, RAI1, RERE, RP11-958N24.1, SACK1H,
SBF1, SCAF1, SCN4A, SCRIB, SEC16A, SELENON, SGSM2, SH3GLB2, SH3PXD2B, SKI, SMG5, SNRNP200, SPTAN1, SPTBN2, SRCAP, SREBF1, SREBF2, SRRM2, STRN4, SUPT6H, SVIL, SYMPK, TACC2, TAOK2, TBC1D16,
TBC1D9B, TCF20, TMEM132A, TMEM63B, TNPO2, TNRC18, TRIM28, TRIO, TRIP12, TRRAP, TSC2, UBR4, ULK1, UPF1, VPS13D, WDFY3, WNK1, WNK2, YLPM1, ZC3H7B, ZMIZ1, ZNF609, ZNF664, ZNF865, ZSWIM8

Gene list: Optic pathway glioma
